Relations of Homo sapiens KCNA6 in MSigDB transcription factor motif sets, through Pathway Commons

KCNA6 has its expression controlled by AHR; ATF1; ATF6; E2F1; E2F4; E4F1; GTF3A; MAFG; NFE2L1; RB1; TFDP1; TFDP2.